GO term: epithelial to mesenchymal transition involved in endocardial cushion formation
Species: Rattus norvegicus
Database: Gene Ontology annotations
Description: A transition where a cardiac epithelial cell loses apical/basolateral polarity, severs intercellular adhesive junctions, degrades basement membrane components and becomes a migratory mesenchymal cell that will contribute to the formation of the endocardial cushion.
Identifier: GO:0003198
Parent terms: is a cardiac epithelial to mesenchymal transition; part of endocardial cushion formation
Aspect: biological process
Evidence codes: IEA electronic annotation; ISO sequence orthology

Genes annotated directly (8):
- Notch1 (notch receptor 1): involved in, IEA; ISO
- Snai2 (snail family transcriptional repressor 2): acts upstream of or within, ISO | involved in, ISO
- Rbpj (recombination signal binding protein for immunoglobulin kappa J region): involved in, ISO
- Smad4 (SMAD family member 4): involved in, IEA; ISO
- Snai1 (snail family transcriptional repressor 1): involved in, IEA; ISO
- Msx1 (msh homeobox 1): acts upstream of or within, ISO | involved in, IEA
- Eng (endoglin): involved in, ISO
- Fgf8 (fibroblast growth factor 8): acts upstream of or within, ISO | involved in, ISO

Genes annotated directly: acts upstream of or within, ISO (4):
- Hey1 (hes-related family bHLH transcription factor with YRPW motif 1)
- Heyl (hes-related family bHLH transcription factor with YRPW motif-like)
- Msx2 (msh homeobox 2)
- Tmem100 (transmembrane protein 100)

Shown not to apply (1):
- Bmp4 (bone morphogenetic protein 4): involved in, ISO
